# Increased effector memory CD4+ T cell proportion

Organism: Homo sapiens
Source: Human Phenotype Ontology gene annotations

An abnormally increased proportion of effector memory CD4+ T cells compared to the total number of T cells in the blood. These are memory cells that are short-lived cells that migrate to the site of an infection and attempt to eliminate the pathogen. These cells may have a CD3/CD4/CD62L-/CD45RA phenotype.

Genes with this phenotype in their diseases (2):
- IKZF2 (IKAROS family zinc finger 2): immunodysregulation with variable immunodeficiency and autoimmunity (OMIM:621233, 1/2)
- ITPR3 (inositol 1,4,5-trisphosphate receptor type 3): immunodeficiency 133 (OMIM:621254, 1/1)

Identifier: HP:0025625
Synonyms: Increased CD4+ effector memory T cell proportion; Increased effector memory CD4-positive T cell proportion; Increased proportion of CD4+ effector memory T cells; Increased proportion of CD4-positive effector memory T cells; Increased proportion of effector CD4-positive, alpha-beta T cells
Parent terms: is a Increased memory CD4+ T cell proportion; is a Abnormal effector memory CD4+ T cell proportion
